Kinase: MAPKAPK2 (MAPK activated protein kinase 2)
Organism: Homo sapiens
Source: KEA3, PhosphoSitePlus 2021 library
Content: substrates from PhosphoSitePlus

Substrates (47):
BECN1, PLK1, HSPB1, TRIM28, CDC25B, BAG2, HNRNPA0, TRIM29, MDM2, NELFE, HSF1, WNK4, KRT20, ZFP36L1, BCL2L1, RBM7, PARN, ARPC5, MAPKAPK2, RTN4, CREB1, LSP1, AGO2, TH, RIPK1,
MRTFA, CEP131, AATF, GJA1, HSPA1L, YWHAZ, TAB3, SRF, LIMK1, PFKFB3, DAZL, ALOX5, KRT18, CDC25C, RCSD1, PIAS1, TP53, PDE4D, DDX5, EEF2K, AKT1, TSC2
